Undulate clavicle
Homo sapiens, Human Phenotype Ontology gene annotations

An abnormally wavy surface or edge of the clavicles.

Identifier: HP:0010560
Synonyms: Undulate clavicles; Wavy clavicles; Wavy collarbone
Parent terms: is a Abnormal clavicle morphology

Genes with this phenotype in their diseases (1):
- FLNA (filamin A): Melnick-Needles syndrome (OMIM:309350, 1/1); otopalatodigital syndrome type 2 (OMIM:304120)
